skn-1 (BZIP domain-containing protein;Protein skinhead-1) (part 1 of 6)
Caenorhabditis elegans, TF2DNA, genes with a predicted binding site upstream

Predicted targets (16729):
21ur-10032, 21ur-10109, 21ur-10290, 21ur-11407, 21ur-11429, 21ur-11728, 21ur-12313, 21ur-12337, 21ur-12508, 21ur-12634, 21ur-13277, 21ur-13395, 21ur-13728, 21ur-13999, 21ur-14258, 21ur-14652, 21ur-14670, 21ur-14777, 21ur-14916, 21ur-14945, 21ur-15312, 21ur-15319, 21ur-15364, 21ur-15405, 21ur-15455,
21ur-15540, 21ur-181, 21ur-2108, 21ur-4153, 21ur-9334, 2L52.1, 2RSSE.2, aagr-1, aagr-2, aaim-1, aak-1, aakb-1, aakb-2, aakg-3, aakg-4, aakg-5, aap-1, aars-1, aars-2, aass-1, aat-2, aat-3, aat-4, aat-6, aat-7,
aat-8, aat-9, aatf-1, abce-1, abcf-1, abcf-2, abcf-3, abch-1, abcx-1, abf-1, abf-3, abf-4, abf-5, abf-6, abhd-11.1, abhd-11.2, abhd-12, abhd-3.1, abhd-3.2, abhd-5.2, abi-1, abl-1, abt-1, abt-2, abt-4,
abt-5, abt-6, abtm-1, abts-1, abts-2, abts-3, abts-4, abu-1, abu-10, abu-11, abu-12, abu-13, abu-14, abu-15, abu-2, abu-4, abu-5, abu-6, abu-7, abu-8, abu-9, AC3.12, AC3.5, AC7.3, AC8.11,
AC8.12, AC8.4, AC8.7, acaa-2, acbp-1, acbp-3, acbp-5, acbp-6, acbp-7, acbp-8, acc-1, acc-2, acc-3, acc-4, acd-1, acd-2, acd-3, acd-4, acd-5, acdh-11, acdh-12, acdh-2, acdh-3, acdh-4, acdh-5,
acdh-6, acdh-7, acdh-8, acds-10, ace-1, ace-2, ace-3, ace-4, acer-1, acin-1, acl-1, acl-11, acl-12, acl-13, acl-2, acl-3, acl-5, acl-6, acl-7, acl-8, acl-9, acly-1, acly-2, acn-1, aco-2,
acox-1.1, acox-1.3, acox-1.4, acox-1.5, acox-1.6, acox-3, acp-1, acp-2, acp-3, acp-4, acp-5, acp-7, acr-10, acr-11, acr-12, acr-14, acr-15, acr-16, acr-17, acr-18, acr-19, acr-20, acr-21, acr-24, acr-25,
acr-3, acr-6, acr-7, acr-8, acs-1, acs-10, acs-11, acs-12, acs-14, acs-15, acs-16, acs-17, acs-18, acs-19, acs-2, acs-20, acs-21, acs-22, acs-23, acs-24, acs-25, acs-4, acs-5, acs-6, acs-7,
acsd-1, act-1, act-2, act-3, act-4, act-5, actl-1, acy-1, acy-2, acy-3, adah-1, adal-1, adbp-1, adbp-2, add-1, add-2, adh-1, adh-5, adm-2, adm-4, adr-1, adr-2, ads-1, adsl-1, adss-1,
adt-1, adt-2, adt-3, aex-1, aex-2, aex-3, aex-4, aex-5, aex-6, aexr-1, aexr-3, afd-1, affl-1, affl-2, afmd-1, afmd-2, age-1, agns-1, agt-1, agt-2, agxt-1, AH10.2, AH10.3, AH10.4, AH6.17,
AH6.3, AH9.4, AH9.6, ahcy-1, ahr-1, ahsa-1, ain-1, ain-2, aip-1, aipl-1, air-1, air-2, aka-1, akap-1, akap-17A, akt-2, aldo-1, aldo-2, alfa-1, alg-1, alg-2, alg-4, alg-5, algn-1, algn-10,
algn-11, algn-12, algn-13, algn-14, algn-2, algn-5, algn-6, algn-7, algn-8, algn-9, alh-1, alh-10, alh-11, alh-12, alh-13, alh-2, alh-3, alh-4, alh-5, alh-6, alh-8, alh-9, alkb-1, allo-1, alr-1,
alx-1, aly-1, aly-2, aly-3, ama-1, aman-1, aman-2, aman-3, amdh-1, amn-1, ampd-1, amph-1, amt-1, amt-2, amt-4, amx-1, amx-3, anat-1, anc-1, angl-1, ani-1, ani-2, ani-3, anmt-1, anmt-2,
anmt-3, anoh-1, anoh-2, anp-1, anr-11, ant-1.1, ant-1.2, ant-1.3, ant-1.4, aos-1, apa-2, apb-1, apb-3, apc-1, apc-10, apc-11, apc-17, apc-2, apd-3, apg-1, aph-2, apm-1, apm-3, apn-1, app-1,
appg-1, appg-2, apr-1, aprt-1, aps-1, aps-2, aps-3, apt-9, aptf-1, aptf-2, aptf-3, aptf-4, apx-1, apy-1, aqp-1, aqp-10, aqp-11, aqp-3, aqp-4, aqp-5, aqp-6, aqp-7, aqp-8, aqp-9, arc-1,
arch-1, arcp-1, ard-1, arf-1, arf-5, arf-6, arg-1, argk-1, ari-1.1, ari-1.2, ari-1.3, ari-1.4, ari-2, arl-1, arl-13, arl-3, arl-5, arl-6, arl-8, arle-14, arp-11, arp-6, arr-1, arrd-1, arrd-11,
arrd-12, arrd-13, arrd-14, arrd-15, arrd-16, arrd-2, arrd-22, arrd-23, arrd-24, arrd-25, arrd-27, arrd-28, arrd-3, arrd-4, arrd-5, arrd-6, arrd-7, arrd-8, arrd-9, art-1, arv-1, arx-2, arx-3, arx-4, arx-5,
arx-6, arx-7, asah-1, asah-2, asb-1, asb-2, ascc-1, asd-1, asd-2, asg-1, asg-2, ash-2, asic-1, asic-2, asm-1, asm-2, asm-3, asna-1, asna-2, asns-1, asp-1, asp-12, asp-13, asp-15, asp-16,
asp-2, asp-3, asp-4, asp-5, asp-7, asp-8, asp-9, aspm-1, asps-1, ast-1, atad-3, atat-2, ate-1, atf-2, atf-4, atf-6, atf-7, atf-8, atg-10, atg-13, atg-16.1, atg-16.2, atg-2, atg-3, atg-4.1,
atg-4.2, atg-7, atg-9, atgp-1, atgp-2, ath-1, athp-1, athp-2, athp-3, atic-1, atl-1, atln-1, atln-2, atm-1, atn-1, atp-2, atrn-1, attf-2, attf-3, attf-4, attf-6, atx-3, atz-1, ave-1, avr-14,
avr-15, axl-1, B0001.2, B0001.4, B0001.7, B0001.8, B0019.2, B0024.15, B0024.18, B0024.3, B0024.4, B0025.4, B0025.5, B0034.1, B0034.2, B0034.4, B0034.5, B0034.7, B0035.13, B0035.15, B0035.18, B0035.21, B0035.3, B0041.1, B0041.8,
B0198.2, B0205.1, B0205.10, B0205.12, B0205.14, B0205.4, B0205.8, B0205.9, B0207.1, B0207.10, B0207.11, B0207.2, B0207.5, B0207.6, B0207.7, B0207.9, B0212.3, B0212.6, B0218.5, B0218.7, B0222.1, B0222.10, B0222.11, B0222.5, B0228.1,
B0228.6, B0228.7, B0228.8, B0228.9, B0238.13, B0238.15, B0238.9, B0244.10, B0244.11, B0244.15, B0244.4, B0244.5, B0244.6, B0244.9, B0250.18, B0250.5, B0250.7, B0250.8, B0252.1, B0252.3, B0252.5, B0261.5, B0261.6, B0261.8, B0261.9,
B0272.4, B0273.1, B0273.115, B0280.11, B0280.17, B0280.7, B0280.9, B0281.1, B0281.3, B0281.4, B0281.6, B0284.3, B0285.3, B0285.6, B0286.1, B0294.1, B0294.3, B0302.2, B0302.5, B0303.14, B0303.16, B0303.4, B0303.7, B0304.2, B0310.1,
B0310.3, B0334.10, B0334.13, B0334.20, B0336.12, B0336.7, B0348.1, B0348.2, B0353.1, B0361.11, B0361.3, B0361.4, B0361.9, B0365.9, B0379.1, B0379.7, B0391.14, B0391.3, B0393.4, B0393.5, B0393.7, B0393.8, B0393.9, B0395.3, B0403.3,
B0403.5, B0403.6, B0410.1, B0410.3, B0416.10, B0416.11, B0416.3, B0416.4, B0416.7, B0432.10, B0432.11, B0432.6, B0432.8, B0454.26, B0454.5, B0454.6, B0454.8, B0457.2, B0457.4, B0457.6, B0462.5, B0464.6, B0464.9, B0478.3, B0491.6,
B0495.5, B0495.9, B0496.1, B0496.2, B0496.6, B0507.1, B0507.15, B0507.2, B0507.3, B0507.4, B0507.5, B0507.6, B0507.7, B0507.9, B0511.12, B0511.17, B0511.2, B0511.6, B0513.4, B0513.6, B0524.2, B0524.3, B0524.4, B0524.6, B0545.4,
B0546.3, B0546.4, B0546.5, B0554.1, B0554.2, B0554.3, B0554.4, B0554.5, B0563.1, B0563.10, B0563.18, B0563.5, B0563.6, B0563.7, B0563.8, B0563.9, B0564.6, B0564.9, baf-1, bag-1, bah-1, bah-2, BAH-4, bas-1, basl-1,
bath-1, bath-10, bath-13, bath-19, bath-2, bath-20, bath-23, bath-24, bath-25, bath-26, bath-27, bath-29, bath-3, bath-30, bath-31, bath-33, bath-36, bath-37, bath-38, bath-39, bath-4, bath-40, bath-41, bath-42, bath-43,
bath-44, bath-45, bath-47, bath-5, bath-7, bath-9, baz-2, bbln-1, bbs-2, bbs-4, bbs-5, bbs-8, bca-1, bca-2, bcat-1, bcc-1, bckd-1B, bcl-11, bcl-7, bcmo-1, bcs-1, BE10.1, BE10.3, BE10.4, BE10.5,
bec-1, bed-1, bed-3, ben-1, best-1, best-10, best-11, best-12, best-13, best-14, best-15, best-16, best-17, best-18, best-19, best-2, best-21, best-22, best-24, best-25, best-26, best-3, best-4, best-5, best-6,
best-9, bet-1, bet-2, bgal-1, bgal-2, bgnt-1.1, bgnt-1.2, bgnt-1.4, bgnt-1.6, bgnt-1.7, bgnt-1.8, bicd-1, bir-1, bkip-1, bli-1, bli-2, bli-4, bli-5, blmp-1, blos-1, blos-2, blos-4, blos-7, blos-8, blos-9,
bltp-3B, bmk-1, bnc-1, bop-1, bpl-1, bpnt-1, bra-1, bra-2, brap-2, brc-1, brc-2, bre-1, bre-2, bre-3, bre-4, bre-5, brf-1, bro-1, brp-1, btb-1, btb-10, btb-11, btb-12, btb-13, btb-14,
btb-15, btb-16, btb-17, btb-18, btb-19, btb-2, btb-20, btb-21, btb-3, btb-4, btb-5, btb-6, btb-7, btb-8, btb-9, btbd-10, btbz-2, btf-1, bub-1, bud-13, bud-31, bug-1, bus-10, bus-12, bus-18,
bus-19, bus-2, bus-22, bus-24, bus-28, bus-4, bus-6, bus-8, byn-1, C01A2.1, C01A2.2, C01A2.4, C01A2.6, C01A2.9, C01B10.11, C01B10.3, C01B10.44, C01B10.7, C01B10.9, C01B4.6, C01B4.7, C01B4.8, C01B7.3, C01B7.5, C01B7.7,
C01B9.1, C01C10.2, C01C4.2, C01C4.3, C01F1.5, C01F1.6, C01F6.14, C01G10.1, C01G10.10, C01G10.17, C01G10.18, C01G10.4, C01G10.5, C01G10.7, C01G10.9, C01G12.13, C01G12.16, C01G12.3, C01G12.7, C01G12.9, C01G5.3, C01G5.4, C01G5.5, C01G6.2, C01G6.3,
C01G6.4, C01G6.9, C01G8.1, C01H6.4, C01H6.8, C02B10.4, C02B8.1, C02B8.12, C02B8.3, C02B8.6, C02B8.7, C02D5.2, C02D5.4, C02E7.10, C02E7.6, C02E7.7, C02E7.8, C02F12.5, C02F12.8, C02F12.9, C02F4.4, C02F4.5, C02F5.10, C02F5.13, C02F5.2,
C02F5.3, C02G6.3, C02H6.1, C02H6.3, C03A3.1, C03A3.2, C03A3.3, C03A7.12, C03A7.13, C03B1.10, C03B1.13, C03B1.14, C03B1.2, C03B1.3, C03B1.4, C03B1.5, C03B1.6, C03B1.7, C03B1.9, C03B8.2, C03B8.3, C03C10.2, C03C10.9, C03C11.1, C03D6.1,
C03E10.1, C03E10.3, C03F11.2, C03F11.4, C03G5.14, C03G6.6, C03H12.1, C03H5.4, C03H5.5, C03H5.6, C03H5.9, C04A11.2, C04A11.5, C04A2.15, C04B4.2, C04B4.5, C04B4.6, C04C3.4, C04C3.7, C04C3.9, C04E12.2, C04E12.4, C04E12.6, C04E6.4, C04E6.5,
C04E6.7, C04E6.8, C04E7.1, C04E7.3, C04E7.4, C04E7.5, C04F1.1, C04F12.12, C04F12.16, C04F12.7, C04F12.8, C04F5.2, C04F5.8, C04F5.9, C04F6.7, C04G2.10, C04G2.5, C04G6.11, C04G6.13, C04G6.2, C04G6.4, C04G6.6, C04H4.1, C04H5.1, C04H5.7,
C05A2.4, C05A9.2, C05B5.11, C05B5.16, C05B5.2, C05B5.4, C05B5.5, C05C10.2, C05C10.3, C05C12.1, C05C12.4, C05C12.5, C05C12.6, C05C8.1, C05C8.5, C05C8.7, C05C9.1, C05C9.2, C05C9.3, C05D11.13, C05D12.1, C05D12.2, C05D12.3, C05D12.4, C05D12.5,
C05D12.7, C05D2.8, C05D9.3, C05D9.4, C05D9.7, C05E11.2, C05E11.3, C05E11.6, C05E11.7, C05E4.12, C05E4.15, C05E4.7, C05G5.1, C05G5.5, C06A1.3, C06A1.6, C06A12.3, C06A12.8, C06A5.10, C06A5.12, C06A5.2, C06A5.3, C06A6.2, C06A6.4, C06A6.7,
C06A8.6, C06B3.1, C06B3.16, C06B3.6, C06B3.7, C06B8.11, C06B8.2, C06B8.3, C06B8.7, C06C3.10, C06C3.12, C06C3.3, C06C3.4, C06C3.7, C06C3.9, C06C6.1, C06C6.6, C06C6.7, C06C6.8, C06C6.9, C06E1.1, C06E1.11, C06E1.7, C06E1.9, C06E2.1,
C06E2.5, C06E2.9, C06E4.1, C06E4.2, C06E4.3, C06E4.4, C06E4.6, C06E7.2, C06E7.88, C06G1.1, C06G1.5, C06G3.3, C06G3.4, C06G4.4, C06G4.6, C06H2.7, C06H5.11, C06H5.12, C06H5.13, C06H5.14, C06H5.6, C06H5.8, C07A12.18, C07A4.2, C07A4.3,
C07A9.10, C07A9.12, C07A9.13, C07A9.9, C07B5.2, C07B5.6, C07B5.8, C07C7.1, C07D10.1, C07D10.5, C07D8.6, C07E3.10, C07E3.3, C07E3.8, C07E3.9, C07F11.2, C07G1.6, C07G1.7, C07G3.10, C07G3.8, C07H4.1, C07H6.2, C07H6.9, C08A9.10, C08A9.3,
C08B11.9, C08B6.10, C08B6.11, C08B6.2, C08B6.8, C08D8.1, C08E3.1, C08E3.13, C08E8.10, C08E8.11, C08E8.2, C08E8.3, C08E8.4, C08E8.6, C08E8.9, C08F1.6, C08F11.1, C08F11.10, C08F11.12, C08F11.13, C08F11.17, C08F11.2, C08F11.3, C08F11.7, C08F8.13,
C08F8.15, C08F8.2, C08F8.6, C08F8.9, C08G5.1, C08G5.3, C08G5.7, C08G9.1, C08H9.15, C08H9.16, C08H9.18, C09B7.2, C09B8.8, C09B9.2, C09B9.7, C09B9.85, C09D4.1, C09D4.2, C09D4.3, C09D4.4, C09D4.6, C09D4.9, C09E7.5, C09E7.6, C09E7.7,
C09E7.8, C09E7.9, C09E8.1, C09E8.4, C09E9.1, C09F12.2, C09F12.3, C09F5.1, C09F5.3, C09F9.1, C09F9.2, C09G1.2, C09G1.3, C09G12.5, C09G4.4, C09G5.13, C09G5.7, C09G9.3, C09G9.5, C09G9.8, C09H10.5, C09H5.1, C09H5.7, C10A4.10, C10A4.13,
C10A4.2, C10A4.3, C10A4.4, C10B5.1, C10B5.3, C10C5.3, C10C5.4, C10C5.5, C10C6.13, C10C6.3, C10C6.7, C10E2.1, C10E2.2, C10E2.5, C10F3.7, C10G11.1, C10G11.10, C10G11.6, C10G11.8, C10G8.2, C10G8.3, C10G8.4, C10G8.8, C10H11.7, C11D2.3,
C11D2.4, C11D2.7, C11E4.6, C11E4.7, C11G10.2, C11G6.2, C11H1.5, C11H1.7, C11H1.8, C11H1.9, C12D12.1, C12D12.3, C12D12.4, C12D5.4, C12D8.13, C12D8.20, C12D8.21, C12D8.9, C13A10.1, C13A2.10, C13A2.11, C13A2.12, C13A2.2, C13A2.3, C13A2.4,
C13A2.7, C13B7.6, C13B9.2, C13C4.6, C13C4.8, C13E3.1, C13F10.6, C13F10.7, C13G3.1, C14A11.2, C14A11.5, C14A11.6, C14A11.9, C14A4.13, C14A4.6, C14A4.8, C14A4.9, C14A6.3, C14A6.7, C14A6.8, C14B1.2, C14B1.3, C14B1.7, C14B4.2, C14B9.10,
C14B9.2, C14B9.3, C14C10.1, C14C10.2, C14C11.1, C14C11.2, C14C6.12, C14C6.13, C14C6.2, C14C6.3, C14C6.5, C14C6.7, C14E2.1, C14E2.11, C14E2.3, C14E2.4, C14E2.5, C14E2.6, C14E2.7, C14F11.4, C14F11.7, C14H10.2, C14H10.3, C15A11.2, C15A11.4,
C15A11.7, C15B12.1, C15B12.2, C15B12.3, C15B12.4, C15B12.8, C15B12.9, C15C6.1, C15C6.3, C15C7.4, C15C8.5, C15C8.6, C15C8.7, C15C8.8, C15F1.1, C15F1.2, C15F1.5, C15F1.8, C15H11.1, C15H11.10, C15H11.11, C15H11.13, C15H7.3, C15H7.4, C15H9.11,
C15H9.2, C15H9.3, C15H9.4, C15H9.5, C15H9.9, C16A11.10, C16A11.2, C16A11.3, C16A11.4, C16A11.5, C16B8.2, C16B8.3, C16C10.1, C16C10.13, C16C10.9, C16C2.4, C16C4.1, C16C4.17, C16C8.11, C16C8.12, C16C8.14, C16C8.17, C16C8.18, C16C8.19, C16C8.20,
C16C8.21, C16C8.22, C16C8.4, C16C8.7, C16C8.8, C16C8.9, C16D2.1, C16D6.1, C16D6.3, C16D9.3, C16D9.4, C16D9.5, C16D9.6, C16D9.8, C16D9.9, C16E9.1, C16H3.3, C17A2.4, C17B7.10, C17B7.12, C17B7.14, C17B7.2, C17B7.4, C17B7.5, C17B7.8,
C17B7.9, C17C3.1, C17C3.11, C17C3.13, C17C3.15, C17C3.2, C17C3.24, C17C3.3, C17C3.6, C17C3.9, C17D12.3, C17D12.5, C17D12.9, C17E4.1, C17E4.10, C17E4.19, C17E4.20, C17E7.12, C17E7.4, C17E7.9, C17F3.1, C17F3.3, C17F4.11, C17F4.12, C17F4.2,
C17F4.3, C17G1.14, C17G1.2, C17G10.1, C17G10.6, C17G10.7, C17H1.2, C17H11.1, C17H11.2, C17H11.6, C17H12.10, C17H12.11, C17H12.12, C17H12.2, C17H12.3, C17H12.6, C17H12.8, C18A11.1, C18A11.3, C18A11.4, C18A11.6, C18A3.10, C18A3.11, C18A3.3, C18A3.7,
C18B2.3, C18B2.4, C18B2.5, C18C4.5, C18D11.10, C18D11.3, C18D11.6, C18D11.9, C18D4.3, C18D4.4, C18D4.6, C18D4.8, C18E3.1, C18E3.3, C18E3.4, C18E9.5, C18E9.7, C18E9.8, C18E9.9, C18F10.2, C18F10.9, C18G1.1, C18G1.9, C18H2.2, C18H2.3,
C18H2.4, C18H2.5, C18H7.1, C18H7.11, C18H7.12, C18H7.14, C18H7.4, C18H7.6, C18H7.7, C18H9.1, C18H9.6, C23F12.3, C23F12.4, C23G10.1, C23G10.2, C23G10.5, C23G10.7, C23H3.2, C23H3.9, C23H4.6, C23H5.12, C23H5.15, C23H5.8, C24A11.1, C24A11.2,
C24A11.6, C24A3.1, C24A3.2, C24A3.4, C24A8.5, C24A8.6, C24B5.4, C24B9.3, C24D10.2, C24D10.4, C24D10.5, C24D10.6, C24D10.9, C24G6.8, C24H10.2, C24H10.3, C24H10.4, C24H11.1, C24H11.2, C24H11.5, C24H12.1, C24H12.11, C24H12.12, C24H12.2, C24H12.4,
C24H12.6, C24H12.7, C24H12.8, C25A1.1, C25A1.15, C25A1.16, C25A11.1, C25A11.2, C25A6.1, C25A8.1, C25A8.5, C25B8.8, C25D7.10, C25D7.16, C25D7.5, C25D7.9, C25E10.11, C25E10.13, C25E10.16, C25E10.4, C25E10.5, C25F6.1, C25F6.6, C25F6.8, C25F9.10,
C25F9.11, C25F9.12, C25F9.13, C25F9.14, C25F9.15, C25F9.2, C25F9.4, C25F9.5, C25F9.6, C25F9.8, C25G4.2, C25G4.3, C25G4.7, C25G6.3, C25H3.1, C25H3.14, C25H3.15, C25H3.16, C25H3.17, C25H3.3, C25H3.7, C25H3.8, C26B2.2, C26B2.5, C26B2.8,
C26B9.2, C26B9.3, C26B9.5, C26B9.6, C26B9.7, C26C6.10, C26C6.4, C26C6.9, C26D10.3, C26D10.4, C26D10.7, C26E1.2, C26E6.1, C26E6.12, C26F1.1, C26G2.2, C26H9A.3, C27A2.8, C27A7.3, C27A7.8, C27A7.9, C27B7.2, C27B7.6, C27B7.7, C27C12.1,
C27C12.3, C27C12.4, C27C7.7, C27D6.1, C27D6.11, C27D8.2, C27D8.3, C27D8.4, C27D9.1, C27D9.2, C27F2.10, C27F2.4, C27F2.7, C27F2.9, C27H2.2, C27H5.2, C27H5.6, C27H6.8, C27H6.9, C28A5.1, C28A5.2, C28A5.6, C28C12.1, C28C12.11, C28C12.12,
C28D4.10, C28D4.4, C28D4.5, C28D4.8, C28F5.1, C28F5.4, C28G1.10, C28G1.2, C28G1.6, C28H8.2, C28H8.3, C28H8.7, C29A12.1, C29A12.22, C29A12.6, C29E4.10, C29E4.12, C29E4.13, C29E4.14, C29E4.15, C29F3.3, C29F3.7, C29F5.1, C29F5.5, C29F5.8,
C29F7.1, C29F7.2, C29F7.3, C29F9.2, C29F9.5, C29F9.6, C29F9.8, C29F9.9, C29G2.1, C29G2.2, C29G2.3, C29G2.6, C29H12.2, C29H12.6, C30A5.10, C30A5.4, C30B5.2, C30E1.2, C30E1.3, C30E1.4, C30E1.6, C30E1.7, C30E1.8, C30F12.2, C30F12.3,
C30F12.4, C30F12.5, C30F2.2, C30F8.3, C30G12.1, C30G12.3, C30G12.4, C30G12.6, C30G4.2, C30G4.5, C30G7.3, C30G7.4, C30G7.5, C30H6.8, C30H6.9, C31A11.13, C31B8.1, C31B8.12, C31B8.16, C31B8.2, C31B8.9, C31C9.6, C31C9.7, C31E10.1, C31E10.4,
C31E10.5, C31E10.6, C31G12.1, C31G12.3, C31G12.4, C31H1.2, C31H1.7, C31H2.14, C31H2.3, C31H2.4, C31H5.1, C31H5.5, C31H5.6, C31H5.7, C32A9.1, C32B5.15, C32B5.6, C32B5.7, C32D5.10, C32D5.11, C32D5.12, C32D5.14, C32D5.4, C32D5.7, C32D5.8,
C32E12.1, C32E12.4, C32E8.12, C32E8.4, C32E8.9, C32F10.4, C32F10.8, C32H11.11, C32H11.3, C32H11.4, C33A11.2, C33A12.19, C33A12.3, C33A12.4, C33B4.2, C33B4.4, C33B4.5, C33C12.1, C33C12.12, C33C12.4, C33D3.3, C33D3.4, C33D3.5, C33D9.10, C33D9.3,
C33D9.6, C33D9.8, C33E10.1, C33E10.10, C33E10.5, C33E10.6, C33E10.8, C33F10.1, C33F10.11, C33F10.4, C33F10.8, C33G3.4, C33G8.13, C33G8.2, C33H5.1, C33H5.13, C33H5.16, C34B2.11, C34B2.9, C34B4.3, C34B4.4, C34B4.5, C34B7.1, C34C12.1, C34C12.2,
C34C12.6, C34C12.7, C34C12.8, C34C6.10, C34C6.2, C34C6.9, C34D1.4, C34D10.1, C34D4.2, C34D4.3, C34D4.4, C34E10.10, C34E10.9, C34E11.2, C34E11.4, C34E7.3, C34F11.1, C34F11.2, C34F11.5, C34F11.8, C34F6.1, C34F6.10, C34F6.12, C34F6.5, C34F6.7,
C34F6.9, C34G6.3, C34H4.1, C34H4.2, C35A11.2, C35A11.3, C35A11.4, C35A5.10, C35A5.11, C35A5.3, C35A5.4, C35A5.6, C35B1.2, C35B1.4, C35B1.8, C35B1.9, C35C5.10, C35C5.8, C35C5.9, C35D10.1, C35D10.10, C35D10.12, C35D10.17, C35D10.3, C35D10.5,
C35D10.6, C35D10.7, C35D6.3, C35D6.4, C35E7.10, C35E7.11, C35E7.2, C35E7.3, C35E7.4, C35E7.5, C35E7.6, C35E7.7, C35E7.9, C36A4.4, C36B1.13, C36B1.14, C36B1.6, C36B7.1, C36B7.2, C36B7.3, C36B7.5, C36B7.8, C36C5.15, C36C5.4, C36C9.4,
C36C9.6, C36E6.2, C36E6.8, C36E8.4, C36F7.5, C36H8.1, C37A2.8, C37A5.11, C37A5.3, C37A5.5, C37A5.7, C37C3.1, C37C3.10, C37C3.11, C37C3.12, C37C3.2, C37C3.9, C37E2.2, C37E2.3, C37H5.13, C37H5.5, C38C10.3, C38C3.3, C38C3.4, C38C3.6,
C38C3.7, C38C3.8, C38C5.1, C38C6.3, C38C6.5, C38D4.7, C38D9.13, C38D9.2, C38D9.8, C38H2.2, C39B10.1, C39B10.3, C39B10.4, C39B10.5, C39B10.7, C39B5.10, C39B5.14, C39B5.2, C39B5.5, C39B5.6, C39D10.11, C39D10.5, C39D10.8, C39D10.9, C39E6.2,
C39E9.12, C39E9.7, C39F7.1, C39H7.4, C40A11.2, C40A11.3, C40C9.3, C40C9.4, C40H1.2, C40H1.7, C40H1.8, C40H1.9, C40H5.7, C41A3.2, C41C4.9, C41D11.10, C41D11.3, C41D11.4, C41D11.9, C41D7.1, C41G11.1, C41G6.12, C41G6.13, C41G6.16, C41G7.15,
C41G7.7, C41G7.8, C41H7.1, C41H7.2, C41H7.9, C42C1.12, C42C1.3, C42C1.6, C42C1.8, C42C1.9, C42D4.13, C42D4.18, C42D8.1, C42D8.9, C43D7.4, C43D7.7, C43D7.8, C43E11.12, C43E11.5, C43E11.9, C43F9.11, C43F9.4, C43F9.5, C43H6.4, C43H6.6,
C44B11.1, C44B11.6, C44B12.6, C44B12.9, C44B7.11, C44B7.5, C44B7.7, C44B9.2, C44B9.3, C44C1.1, C44C1.6, C44C10.10, C44C10.11, C44C10.12, C44C10.15, C44C10.3, C44C10.5, C44C10.6, C44C10.7, C44C10.9, C44E12.1, C44E4.5, C44H4.8, C44H9.6, C44H9.7,
C45B11.2, C45B11.5, C45B11.6, C45B11.8, C45B11.9, C45B2.2, C45B2.3, C45B2.6, C45B2.8, C45E1.5, C45E5.1, C45E5.3, C45G9.10, C45G9.11, C45G9.14, C45G9.2, C45G9.4, C45G9.6, C45G9.8, C45G9.9, C45H4.13, C45H4.14, C45H4.18, C46A5.1, C46A5.4,
C46A5.6, C46C11.3, C46C11.4, C46C2.2, C46C2.3, C46C2.5, C46C2.6, C46C2.7, C46E10.1, C46E10.2, C46E10.3, C46E10.8, C46F11.4, C46F11.5, C46F11.6, C46F2.1, C46G7.1, C46G7.2, C46G7.5, C46H11.1, C46H11.10, C46H11.2, C46H11.3, C46H11.6, C46H11.7,
C46H3.2, C47A10.12, C47A10.16, C47A4.1, C47A4.3, C47A4.5, C47B2.9, C47D12.5, C47E12.11, C47E12.12, C47E12.13, C47E12.14, C47E12.2, C47E12.9, C47E8.1, C47E8.11, C47E8.3, C47F8.1, C47F8.3, C47F8.5, C47F8.6, C47F8.7, C47G2.3, C47G2.8, C48B4.10,
C48B4.11, C48B4.12, C48B4.13, C48B4.3, C48B4.6, C48B4.7, C48B4.8, C48B6.2, C48B6.4, C48D1.1, C48E7.1, C48E7.6, C48E7.7, C49A1.10, C49A9.1, C49A9.10, C49A9.2, C49A9.3, C49A9.4, C49A9.5, C49A9.6, C49C3.10, C49C3.11, C49C3.20, C49C3.21,
C49C3.6, C49C3.7, C49C3.8, C49C3.9, C49C8.1, C49C8.2, C49C8.3, C49C8.6, C49D10.7, C49F5.5, C49F5.8, C49F8.1, C49G7.10, C49G7.12, C49G7.6, C49G7.7, C49G9.2, C49H3.12, C49H3.16, C49H3.3, C49H3.4, C50A2.7, C50B6.1, C50B6.3, C50B6.7,
C50B6.9, C50B8.4, C50B8.5, C50B8.6, C50C3.1, C50C3.19, C50C3.5, C50D2.1, C50D2.10, C50D2.6, C50D2.7, C50E10.1, C50E3.12, C50E3.13, C50E3.15, C50E3.2, C50E3.5, C50E3.6, C50E3.7, C50E3.9, C50F2.1, C50F2.2, C50F2.4, C50F2.5, C50F4.1,
C50F4.10, C50F4.12, C50F4.16, C50F4.6, C50F7.3, C50F7.5, C50F7.9, C50H11.13, C50H11.17, C50H2.13, C50H2.4, C50H2.5, C51E3.6, C51E3.9, C52A10.3, C52A11.3, C52A11.5, C52B11.4, C52B11.5, C52B9.10, C52B9.8, C52D10.1, C52D10.3, C52E2.2, C52E2.3,
C52E2.4, C52E2.5, C52E4.12, C52E4.7, C52G5.2, C52G5.3, C53A3.1, C53A5.11, C53A5.13, C53A5.17, C53A5.9, C53B4.2, C53B4.3, C53B7.3, C53B7.6, C53C11.2, C53C11.5, C53C7.3, C53D5.1, C53D5.3, C53D5.5, C53D6.10, C53D6.11, C53D6.6, C53D6.7,
C53H9.2, C53H9.3, C54A12.3, C54C6.11, C54C6.4, C54C8.12, C54C8.3, C54C8.4, C54D1.7, C54D10.10, C54D10.3, C54D10.4, C54D10.5, C54D10.9, C54D2.6, C54E10.1, C54E10.10, C54E10.11, C54E10.3, C54E10.6, C54E10.7, C54E10.8, C54E4.4, C54E4.5, C54F6.12,
C54F6.15, C54F6.16, C54F6.17, C54F6.18, C54F6.3, C54F6.5, C54F6.6, C54G10.1, C54G4.2, C54G4.3, C54G4.4, C54G4.5, C54G4.7, C54G4.9, C54G6.3, C54H2.4, C55A1.1, C55A1.11, C55A1.15, C55A1.4, C55A1.6, C55A1.7, C55A1.9, C55A6.1, C55A6.10,
C55A6.11, C55A6.3, C55A6.4, C55A6.6, C55B6.1, C55B6.4, C55B7.10, C55B7.11, C55C2.3, C55C2.4, C55C3.1, C55C3.2, C55C3.3, C55C3.6, C55C3.7, C55C3.8, C55H1.1, C56A3.4, C56A3.5, C56C10.11, C56C10.6, C56E10.3, C56E6.2, C56E6.4, C56E6.7,
C56E6.9, C56G2.15, C56G2.4, C56G2.9, C56G3.2, C56G7.2, caap-1, cab-1, cacn-1, cah-1, cah-4, cah-5, cah-6, cal-1, cal-2, cal-3, cal-4, cal-6, cal-7, cal-8, calf-1, calm-1, calu-1, calu-2, cam-1,
camt-1, cand-1, capa-1, capg-1, capg-2, cars-1, cas-1, cas-2, casc-3, cash-1, casy-1, cat-2, cat-4, cat-6, catp-1, catp-6, catp-7, catp-8, cav-1, cav-2, cbd-1, cbl-1, cblc-1, cbn-1, cbp-2,
cbp-3, cbpl-1, cbs-1, cbs-2, CC8.2, CC8.3, ccar-1, ccb-1, ccch-1, ccch-3, ccch-5, cccp-1, ccd-5, ccdc-12, ccdc-149, ccdc-47, ccdc-55, ccep-135, ccep-290, ccep-97, ccf-1, ccg-1, cchl-1, ccm-2, ccm-3,
ccpp-1, ccpp-6, cct-2, cct-3, cct-4, cct-5, cct-6, cct-7, cct-8, ccz-1, CD4.1, CD4.11, CD4.5, CD4.8, cdap-2, cdc-25.1, cdc-25.2, cdc-37, cdc-42, cdc-48.1, cdc-48.2, cdc-50.B, cdc-5L, cdc-6, cdc-7,
cdc-73, cdd-1, cdd-2, cdf-1, cdf-2, cdgs-1, cdh-1, cdh-10, cdh-12, cdh-3, cdh-4, cdh-5, cdh-7, cdh-8, cdh-9, cdk-1, cdk-11.1, cdk-11.2, cdk-12, cdk-2, cdk-4, cdk-5, cdk-7, cdk-9, cdka-1,
cdkr-3, cdl-1, cdo-1, cdr-1, cdr-2, cdr-3, cdr-4, cdr-6, cdt-1, cdt-2, CE7X_3.1, CE7X_3.2, cebp-1, cebp-2, cec-1, cec-10, cec-2, cec-3, cec-4, cec-6, cec-8, ced-1, ced-10, ced-11, ced-12,
ced-13, ced-2, ced-3, ced-4, ced-5, ced-6, ced-7, ced-8, ced-9, cee-1, ceeh-1, ceeh-2, ceh-10, ceh-100, ceh-12, ceh-13, ceh-17, ceh-18, ceh-19, ceh-2, ceh-20, ceh-23, ceh-24, ceh-27, ceh-28,
ceh-30, ceh-32, ceh-36, ceh-37, ceh-38, ceh-39, ceh-41, ceh-43, ceh-44, ceh-45, ceh-48, ceh-5, ceh-51, ceh-53, ceh-54, ceh-57, ceh-58, ceh-6, ceh-60, ceh-62, ceh-7, ceh-74, ceh-75, ceh-76, ceh-79,
ceh-8, ceh-81, ceh-83, ceh-84, ceh-85, ceh-88, ceh-9, ceh-91, ceh-92, ceh-93, ceh-99, cel-1, cep-1, cepr-104.1, cepr-104.2, cepr-104.3, cept-1, cerk-1, cert-1, ces-1, ces-2, cest-1.1, cest-1.2, cest-10, cest-12,
cest-13, cest-15, cest-16, cest-17, cest-19, cest-2.1, cest-2.2, cest-2.3, cest-24, cest-25, cest-26, cest-29, cest-3, cest-30, cest-31, cest-32, cest-33, cest-35.1, cest-35.2, cest-4, cest-5.1, cest-5.2, cest-6, cest-7, cest-8,
cest-9.1, cest-9.2, cex-1, cex-2, cey-1, cey-3, cey-4, cfap-20, cfap-36, cfh-1, cfi-1, cfim-1, cfim-2, cfp-1, cft-1, cfz-2, cgef-1, cgh-1, cgp-1, cgr-1, cgt-1, cgt-2, cgt-3, cha-1, chaf-1,
chaf-2, chat-1, chc-1, chca-1, chch-3, chd-1, chd-3, chdp-1, che-10, che-11, che-13, che-14, che-2, che-3, chhy-1, chil-1, chil-10, chil-11, chil-12, chil-13, chil-14, chil-15, chil-16, chil-17, chil-18,
chil-19, chil-2, chil-21, chil-22, chil-23, chil-24, chil-25, chil-27, chil-28, chil-4, chil-5, chil-6, chil-8, chil-9, chk-1, chkr-2, chl-1, chn-1, chp-1, chpf-2, chs-1, chs-2, chst-1, cht-2, cht-3,
cht-4, cht-5, cht-6, chtb-1, chtb-2, chtb-3, chts-1, chup-1, chw-1, ciao-1, cic-1, cid-1, cids-1, cids-2, cif-1, cil-7, cin-4, cir-1, cisd-1, cisd-3.1, cisd-3.2, cit-1.2, citk-1, citk-2, cka-1,
cka-2, ckb-2, ckb-3, ckb-4, ckc-1, cki-1, cki-2, ckk-1, ckr-1, ckr-2, cks-1, cku-80, cla-1, clc-1, clc-10, clc-11, clc-12, clc-14, clc-15, clc-19, clc-2, clc-20, clc-21, clc-23, clc-24,
clc-25, clc-27, clc-28, clc-30, clc-31, clc-32, clc-33, clc-4, clc-5, clc-6, clc-7, clc-8, clc-9, cld-1, cld-9, cle-1, clec-1, clec-10, clec-100, clec-101, clec-102, clec-104, clec-107, clec-108, clec-109,
clec-11, clec-110, clec-111, clec-112, clec-113, clec-115, clec-116, clec-117, clec-118, clec-119, clec-121, clec-122, clec-123, clec-125, clec-126, clec-127, clec-128, clec-129, clec-13, clec-131, clec-132, clec-133, clec-135, clec-136, clec-137,
clec-138, clec-139, clec-140, clec-141, clec-143, clec-144, clec-145, clec-148, clec-149, clec-15, clec-150, clec-151, clec-153, clec-156, clec-157, clec-158, clec-159, clec-160, clec-162, clec-163, clec-164, clec-165, clec-167, clec-168, clec-169,
clec-17, clec-170, clec-171, clec-172, clec-173, clec-174, clec-175, clec-178, clec-179, clec-18, clec-180, clec-181, clec-182, clec-183, clec-184, clec-185, clec-186, clec-187, clec-188, clec-189, clec-19, clec-190, clec-191, clec-193, clec-194,
clec-195, clec-196, clec-197, clec-198, clec-199, clec-2, clec-20, clec-202, clec-203, clec-204, clec-205, clec-207, clec-208, clec-209, clec-210, clec-211, clec-212, clec-213, clec-215, clec-216, clec-217, clec-218, clec-219, clec-22, clec-221,
clec-222, clec-223, clec-225, clec-226, clec-227, clec-228, clec-229, clec-231, clec-233, clec-234, clec-238, clec-24, clec-240, clec-241, clec-242, clec-243, clec-244, clec-246, clec-25, clec-250, clec-251, clec-252, clec-253, clec-254, clec-256
